# GO0043030 regulation of macrophage activation

Organism: Mus musculus
Source: miEAA, miRWalk GO mature

microRNAs (2):
mmu-miR-17-5p mmu-miR-340-5p
